Cul3-RING ubiquitin ligase complex
Gallus gallus, Gene Ontology annotations

A ubiquitin ligase complex in which a cullin from the Cul3 subfamily and a RING domain protein form the catalytic core; substrate specificity is conferred by a BTB-domain-containing protein.

Identifier: GO:0031463
Synonyms: BC3B complex; BCR3 complex; CDL3 complex; CRL3 complex; cullin-RING ligase 3
Parent terms: is a cullin-RING ubiquitin ligase complex
Aspect: cellular component
Evidence codes: IBA biological aspect of ancestor; IEA electronic annotation; ISS sequence or structural similarity

Genes annotated directly (7):
- KLHL20 (kelch like family member 20): part of, IEA; ISS; IBA
- KLHL7 (kelch like family member 7): part of, IEA; IBA; ISS
- ARIH1 (ariadne RBR E3 ubiquitin protein ligase 1): colocalizes with, IEA
- DEPDC5 (DEP domain containing 5): colocalizes with, IEA
- KLHL9 (kelch like family member 9): part of, ISS; IBA; IEA
- KLHL15 (kelch like protein 15): colocalizes with, IEA | part of, IEA; IBA
- TNFAIP1 (TNF alpha induced protein 1): part of, ISS; IBA

Genes annotated directly: part of, IBA (23):
ELOB, IVNS1ABP, KBTBD12, KBTBD3, KBTBD8, KCTD10, KCTD2, KLHL1, KLHL10, KLHL11, KLHL17, KLHL18, KLHL23, KLHL26, KLHL29, KLHL30, KLHL36, KLHL38, KLHL40, KLHL5, KLHL6, LOC428319, PEX11G

Genes annotated directly: part of, IBA; IEA (11):
- KLHL2 (kelch like family member 2)
- KLHL22 (kelch like family member 22)
- KLHL3 (kelch like family member 3)
- KCTD17 (potassium channel tetramerization domain containing 17)
- CUL3 (cullin 3)
- GAN (gigaxonin)
- KLHL42 (kelch like family member 42)
- KLHL24 (kelch like family member 24)
- LZTR1 (leucine zipper like transcription regulator 1)
- KBTBD2 (kelch repeat and BTB domain containing 2)
- KLHL21 (kelch like family member 21)

Genes annotated directly: part of, IEA (10):
BBS5, ENC1, GLMN, KBTBD13, KLHL25, PDCD6, PEF1, RBX1, SPOP, SPOPL
